CSTL1 (Homo sapiens): relations recorded in curated interaction databases

CSTL1 interacts with ADGRV1 (BioGRID) [PMID 33961781]; AIG1 (BioGRID) [PMID 33961781]; AP3S1 (BioGRID) [PMID 33961781]; APLP2 (BioGRID) [PMID 33961781]; APOE (BioGRID) [PMID 33961781]; B4GALT1 (BioGRID) [PMID 33961781]; B4GALT5 (BioGRID) [PMID 33961781]; CANX (BioGRID) [PMID 33961781]; CELSR2 (BioGRID) [PMID 33961781]; CLSTN1 (BioGRID) [PMID 33961781]; CLU (BioGRID) [PMID 33961781]; CPE (BioGRID) [PMID 33961781]; DENND11 (BioGRID) [PMID 33961781]; DHFR2 (BioGRID) [PMID 33961781]; DYNC1LI2 (BioGRID) [PMID 33961781]; EPHA7 (BioGRID) [PMID 33961781]; FAT4 (BioGRID) [PMID 33961781]; FBXO2 (BioGRID) [PMID 33961781]; FN1 (BioGRID) [PMID 33961781]; FRAS1 (BioGRID) [PMID 33961781]; FZD3 (BioGRID) [PMID 33961781]; GAL (BioGRID) [PMID 33961781]; GINM1 (BioGRID) [PMID 33961781]; GOLIM4 (BioGRID) [PMID 33961781]; GOLM1 (BioGRID) [PMID 33961781].
CSTL1 interacts with HBA1 (BioGRID) [PMID 33961781]; HBA2 (BioGRID) [PMID 33961781]; ITIH2 (BioGRID) [PMID 33961781]; KDM8 (BioGRID) [PMID 33961781]; LOXL2 (BioGRID) [PMID 33961781]; MAD2L2 (BioGRID) [PMID 33961781]; MZT2B (BioGRID) [PMID 33961781]; NMU (BioGRID) [PMID 33961781]; NOCT (BioGRID) [PMID 33961781]; NRP2 (BioGRID) [PMID 33961781]; NRXN3 (BioGRID) [PMID 33961781]; NUCB1 (BioGRID) [PMID 33961781]; NUCB2 (BioGRID) [PMID 33961781]; PCDH7 (BioGRID) [PMID 33961781]; PPTC7 (BioGRID) [PMID 33961781]; PTPRK (BioGRID) [PMID 33961781]; PTPRS (BioGRID) [PMID 33961781]; RAB18 (BioGRID) [PMID 33961781]; RAB3B (BioGRID) [PMID 33961781]; RCCD1 (BioGRID) [PMID 33961781]; SDK2 (BioGRID) [PMID 33961781]; SPARC (BioGRID) [PMID 33961781]; STK39 (BioGRID) [PMID 33961781]; SUSD5 (BioGRID) [PMID 33961781]; TMEM131 (BioGRID) [PMID 33961781].
CSTL1 interacts with TMEM39B (BioGRID) [PMID 33961781]; TRAPPC2 (BioGRID) [PMID 33961781]; TRAPPC2B (BioGRID) [PMID 33961781]; TTC13 (BioGRID) [PMID 33961781]; TTC17 (BioGRID) [PMID 33961781]; TUBA1B (BioGRID) [PMID 33961781]; TUBB3 (BioGRID) [PMID 33961781]; UBE2Q1 (BioGRID) [PMID 33961781].